Organism: Homo sapiens
Source: Harmonizome dataset Pathway Commons Protein-Protein Interactions
Set type: interacting protein
Association: protein-protein associations from low-throughput or high-throughput protein-protein interaction data
Measurement: association by data aggregation

Genes (3):
HNF4A MAX UBC

Gene set: ABCB9
ATP-binding cassette, sub-family B (MDR/TAP), member 9. The membrane-associated protein encoded by this gene is a member of the superfamily of ATP-binding cassette (ABC) transporters. ABC proteins transport various molecules across extra- and intra-cellular membranes. ABC genes are divided into seven distinct subfamilies (ABC1, MDR/TAP, MRP, ALD, OABP, GCN20, White). This protein is a member of the MDR/TAP subfamily. Members of the MDR/TAP subfamily are involved in multidrug resistance as well as antigen presentation. This family member functions in the translocation of peptides from the cytosol into the lysosomal lumen. Alternative splicing of this gene results in distinct isoforms which are likely to have different substrate specificities. [provided by RefSeq, Jul 2011] (NCBI Entrez Gene Database, 23457)
Link: http://www.ncbi.nlm.nih.gov/gene/23457
